Organism: Homo sapiens
Source: KEA3, HIPPIE library
Content: binding partners from HIPPIE

Interacting proteins (19):
CCT5 APP CCT3 CCT6A ILF3 DDX5 HSP90AB1 CCT4 CCT8 IL3RA NEDD4L TCP1 HSP90AA1 CCT7 FKBP5 DAPK1 HNRNPL NEDD4 PDPK1

Kinase: SGK2 (serum/glucocorticoid regulated kinase 2)
